Organism: Mus musculus
Source: miEAA, miRTarBase mature

microRNAs (1):
mmu-miR-15a-5p

microRNA set: Csrp2bp
